Disease: Angelman syndrome
Species: Xenopus laevis
Database: Alliance of Genome Resources disease annotations
Description: A syndrome that is characterized by delayed development, intellectual disability, severe speech impairment, and problems with movement and balance.
Identifier: DOID:1932
Synonyms: AS; happy puppet syndrome; puppet children; puppetlike syndrome; UBE3A-RELATED CONDITION
Parent terms: is a chromosomal disease; is a syndrome; is a movement disease; is a Multiple Abnormalities
Evidence codes: IEA electronic annotation

Associated genes (4):
- rnf4.L (ring finger protein 4 L homeolog): marker via orthology, IEA based on RNF4 (Hsa)
- rnf4.S (ring finger protein 4 S homeolog): marker via orthology, IEA based on RNF4 (Hsa)
- ube3a.L (ubiquitin protein ligase E3A (human papilloma virus E6-associated protein, Angelman syndrome) L homeolog): implicated via orthology, IEA based on UBE3A (Hsa)
- ube3a.S (ubiquitin protein ligase E3A (human papilloma virus E6-associated protein, Angelman syndrome) S homeolog): implicated via orthology, IEA based on UBE3A (Hsa)
